GO term: ISG15 ligase activity
Species: Bos taurus
Database: Gene Ontology annotations
Description: Catalysis of the transfer of a ISG15 to a substrate protein via the reaction X-ISG15 + S = X + S-ISG15, where X is either an E2 or E3 enzyme, the X-ISG15 linkage is a thioester bond, and the S-ISG15 linkage is an isopeptide bond between the C-terminal amino acid of ISG15 and the epsilon-amino group of lysine residues in the substrate.
Identifier: GO:0061662
Parent terms: is a ISG15 transferase activity; is a ubiquitin-like protein ligase activity
Aspect: molecular function
Evidence codes: IEA electronic annotation

Genes annotated directly (1):
- HERC5 (HECT and RLD domain containing E3 ubiquitin protein ligase 5): enables, IEA
